Organism: Bos taurus
Source: Gene Ontology annotations
Aspect: molecular function
Evidence codes: IBA biological aspect of ancestor; IEA electronic annotation; ISS sequence or structural similarity

Genes annotated directly (1):
- SUMF1 (sulfatase modifying factor 1): enables, IEA; ISS; IBA

GO term: formylglycine-generating oxidase activity
Catalysis of the reaction: A [sulfatase]-L-cysteine + O2 + 2 a thiol = a [sulfatase]-3-oxo-L-alanine + hydrogen sulfide + a disulfide + H2O.
Identifier: GO:0120147
Parent terms: is a oxidoreductase activity, acting on a sulfur group of donors, oxygen as acceptor
